# NIMUSTINE

Organism: Homo sapiens
Source: DSigDB
Evidence: PubChem bioassay activity

Targets (1):
- EHMT2 (euchromatic histone lysine methyltransferase 2): Potency 16.8336 uM; Potency 50.1187 uM
